Organism: Macaca mulatta
Source: Gene Ontology annotations
Aspect: biological process
Evidence codes: IEA electronic annotation

Genes annotated directly (3):
- GRID2 (glutamate ionotropic receptor delta type subunit 2): involved in, IEA
- KCNB1 (potassium voltage-gated channel subfamily B member 1): involved in, IEA
- CBLN1 (cerebellin 1 precursor): involved in, IEA

GO term: positive regulation of long-term synaptic depression
Any process that activates or increases the frequency, rate or extent of long term synaptic depression.
Identifier: GO:1900454
Synonyms: positive regulation of long term synaptic depression; up regulation of long term synaptic depression; up-regulation of long term synaptic depression; upregulation of long term synaptic depression
Parent terms: is a positive regulation of biological process; is a regulation of long-term synaptic depression
Regulates: positively regulates long-term synaptic depression
